Organism: Homo sapiens
Source: Enrichr library Jensen DISEASES
Set type: genes associated with a disease
Resource: http://diseases.jensenlab.org/

Genes (10):
CA5B, CYP27B1, MYL4, NACC2, PKP4, RANGRF, RCAN2, SAMD8, SLC22A16, TBX5

Set: Sick sinus syndrome
